GO term: negative regulation of calcium ion transport
Species: Canis lupus familiaris
Database: Gene Ontology annotations
Description: Any process that stops, prevents, or reduces the frequency, rate or extent of the directed movement of calcium ions into, out of or within a cell, or between cells, by means of some agent such as a transporter or pore.
Identifier: GO:0051926
Synonyms: down regulation of calcium ion transport; down-regulation of calcium ion transport; downregulation of calcium ion transport; negative regulation of calcium transport
Parent terms: is a negative regulation of monoatomic ion transport; is a regulation of calcium ion transport
Regulates: negatively regulates calcium ion transport
Child terms with annotated genes: negative regulation of calcium ion import (1); negative regulation of calcium ion import into sarcoplasmic reticulum (1); negative regulation of calcium ion transmembrane transport (6)
Aspect: biological process
Evidence codes: IEA electronic annotation

Genes annotated directly (3):
- INPP5K (inositol polyphosphate-5-phosphatase K): involved in, IEA
- PLN (phospholamban): involved in, IEA
- STC1 (stanniocalcin 1): involved in, IEA

Further genes annotated to more specific terms (6):
CBARP, FKBP1B, MCUB, SESTD1, SLC30A1, UCP2
